Organism: Homo sapiens
Source: ChIP-Atlas target genes
Method: ChIP-seq peaks within 1 kb of the transcription start site, averaged over public experiments; at most 1,000 genes are listed

Genes ranked by mean peak score (1000):
DDX23, MTF2, IFRD2, HEXIM2, LAMP1, CCNL1, KMT5B, CTNNB1, CLTC, ZC3H6, FEM1A, DSTYK, COPS7B, EIF2D, CALR3, C19orf44, NOTCH2NLC, STX18, TMEM41A, TBL3, TIMM21, FBXO15, BRWD1, ABCF2, UBC,
MRPL21, IGHMBP2, NCBP2AS2, NCBP2, CALCOCO1, DCP1A, UCKL1, ATAD2, TSNAXIP1, RANBP10, PAFAH2, PPRC1, PPP5D1P, CALM3, UNK, GSPT1, VMA12, POLDIP2, POLR2J3, SOD2, NOTCH2NLA, TMEM222, WTAP, WDR53, FBXO45,
SPATC1L, CALM1, GATB, FOXJ3, CLPB, OPA1, NDUFS7, SSNA1, ANAPC2, RBL1, TSN, CCDC88A, SEC13, TOMM22, SPNS1, CALM2, LRP6, MRM3, GLOD4, AURKAIP1, ZSCAN22, CYCS, ORMDL3, NOTCH2, MRTO4,
EMC1, TCF3, NDUFS3, KBTBD4, WDR74, RPL8, COPS8, STX16, TIMM22, KBTBD7, NMNAT1, LZIC, UBB, CCDC77, BTRC, NUP214, SMN2, SMN1, CNOT1, TMEM115, PEMT, MED23, TRIP4, UQCC4, DOHH,
CFAP410, ST3GAL2, KMT2D, POMZP3, CHMP4B, SYMPK, SCAF1, KPNB1, CTDP1, ZNF337, BOD1, RPS3, GSTA4, AP2S1, PSMD3, TSSC4, IST1, AMD1, PEX3, ADAT2, PRCC, AHCYL2, RPS20, WASHC2C, FOXA3,
PNKD, AAMP, SNX17, EIF2B4, ING3, TCEA2, HTRA2, TSC1, GFI1B, PA2G4, FRA10AC1, CDKL3, GTF2H3, EIF2B1, HMGB1, ADPGK, CKS2, ZNF212, PHIP, CLEC16A, SMPD3, THRAP3, NUF2, WASHC2A, HEXA,
PEX26, NAGPA, KCTD9, CDCA2, KBTBD6, MRPL24, RPL22, ZFAND2A, TTC13, DDIT4, USP30, NUDCD1, ZCCHC4, PPP1R12B, MED15, HIKESHI, UBE2B, NOTCH2NLB, KDM5A, ZKSCAN2, ZBTB45, TRIAP1, RPL18A, H2BC21, H2AC20,
ZNF721, PIGG, NXF1, UBE2D3, ATP5MF-PTCD1, ATP5MF, SCNM1, LYSMD1, RPS6KB2, PKM, MCM7, AP4M1, SLX9, RPS28, NDUFA7, MAF1, ATG14, OSCAR, NDUFA3, INVS, ERP44, CRTC2, TOB2, H2AC21, USPL1,
MAD2L1BP, MICOS13, HSD11B1L, TMEM127, CIAO1, OAZ3, MRPL9, PNRC2, IPO11, SCRIB, KCTD5, RPIA, CDC25C, PANK4, C8orf33, GTPBP2, NPRL2, CYB561D2, ZNF444, NOP14, GRK4, WDPCP, MDH1, TMTC3, CEP290,
RPS26, PPP1R12C, FAM53C, DNAJC11, TRAPPC3, GPAM, DIP2A, TNFAIP1, IFT20, RANGAP1, DUS2, DDX28, EIF4A2, ZNF384, CCAR2, PHB1, ZW10, CYP51A1, BRIX1, SLC35B4, MAPKAPK5, SMG5, UBR2, MXD4, ATXN2L,
C1orf159, NME1-NME2, NME1, SRSF11, MRPS15, RBM42, TMEM208, FBXL9P, ZNF56P, FUS, NUP153, UBQLN1, PGBD4, EMC7, CUL4A, FASTKD4, ALKBH3, KAT7, RLF, PSMF1, BOD1L1, HMBOX1, PSMD11, COMMD1, PINX1,
MRPS35, KDM4B, MFN2, DNAJA3, UBE2Q1, SLC25A19, UBQLN4, LAMTOR2, CCT4, C19orf53, NSFL1C, ADNP, TOR1AIP1, HMGCL, DPP8, DCAKD, GHITM, BANP, CCDC146, ZFYVE1, TAF5, FBXW11, GID4, ATPAF2, PBLD,
HNRNPH3, EEF1AKMT4-ECE2, EEF1AKMT4, ALG3, TRIP12, FBXO36, DPP9, PCID2, MMACHC, CCDC163, DCAF10, AP2M1, RIC8B, STK25, LRRC40, SPRYD4, INTS9, SLC33A1, LUC7L, VPS37A, CNOT7, NMT1, NOC4L, DDX51, TTC33,
MRPL20, UCHL5, RO60, ENDOV, DOLPP1, AHCTF1, ZNF420, CIC, ZFYVE19, DNAJC17, PIGU, ARHGEF12, HNRNPAB, ZGPAT, ARFRP1, TEPSIN, NDUFAF8, EIF3F, NTAN1, SP2, RPL29, RBM6, CSRNP2, SPTLC1, MRPL58,
TCF12, COMMD9, LETM1, ZC3H10, STAU1, ACOX3, H1-4, IDH3B, DNAJB12, RCL1, SMARCAL1, ABRAXAS2, TFPT, PRPF31, MTMR2, RALBP1, BIRC5, LONP1, CATSPERD, SECISBP2, TRMT44, GFUS, UBL7, PHF13, SNAPC3,
HSP90AB1, SUPV3L1, ARF4, GTF2H4, GTF2I, TSC2, NTHL1, GTF3C5, ZFPL1, CDCA5, FDPS, COQ9, CIAPIN1, DDX49, COPE, ARHGAP9, JOSD2, H2AX, DDX1, COG2, HSP90B1, CTU1, ZNF749, ELOC, GABPB1,
SNRNP70, SART1, PIK3R3, RPS7, RCOR1, MRPS16, SSBP1, DCAF8, RPL12, LRSAM1, TOP3B, TRAF7, MARS1, RAB5C, TMEM59, MRPL39, BOLA1, DCAF1, WASHC5, NSMCE2, DESI2, RWDD1, PARL, NDUFV1, WAPL,
CAND1, PHF12, CHCHD3, TRAK2, STRADB, B3GALNT2, IP6K2, SOX6, C11orf58, SF3A3, CRBN, VCPIP1, C8orf44-SGK3, COX7C, SLC24A1, INTS14, SLC7A6OS, PRMT7, GTF2H2C_2, CCDC59, TTC4, WDR87, SIPA1L3, ADPRS, IPPK,
DPY19L4, MCU, PNRC1, SLC3A2, PSMD2, TRMT61B, CANT1, H4C15, H4C14, POLG, USP48, SKIC2, NELFE, PRKACA, RPS19, PABPC1, BRF2, ATF4, H4C11, TMEM242, METTL9, THYN1, ACAD8, PLEKHM3, BICD2,
FAM228B, SIRT2, NFKBIB, KLLN, SMIM13, PSMD4, SSR3, H2BC18, MTRNR2L8, THOC6, HCFC1R1, H3C13, MANF, FAM149B1, ECD, GTF2H2C, PTEN, UBE3B, ZNF148, TIMM13, TACO1, GFM1, NDUFB5, MRPL47, CCDC90B,
ZNF500, RCOR3, RPS16, VIRMA, TFRC, TARBP2, RPLP1, TMEM217, TBC1D22B, NKIRAS1, COQ7, ASXL1, TRUB1, ZER1, RUVBL1, COA6, COPS7A, NOLC1, LARS1, UBA52, RFXANK, BORCS8, CMTR1, SESN1, EIF4A1,
DNM1L, BMS1, SERBP1, XTBD1, HAGH, FAHD1, POLR2E, PCBP2, CFAP20, SPRED1, ZC3H3, CAPN10, RPLP0, CACTIN, HPS4, USP15, CLP1, ACTR1A, XRRA1, SPCS2, BUB3, KAT8, NDUFAB1, NLK, ATRIP,
PHB2, WBP2, TMEM230, BUB1B, REXO1, SF3B2, ZNF518A, PARK7, NEURL2, CTSA, B4GALT7, SRP68, KMT2B, ZNF225, RNASEH2C, MDM4, HIF1AN, FAF1, CWC25, SLC4A2, CFL1, XPOT, RPL15, SLX1B, SLX1A,
BOLA2B, BOLA2, WRNIP1, VCP, TIGD6, HMGXB3, PALB2, DCTN5, MRPS11, MRPL46, PTBP1, RANBP2, DFFA, EIF2S2, SELENOH, CEP350, ZFYVE28, WDR25, WARS1, CCDC150, ZNF189, MRPL50, SNRPD3, GUCD1, CCP110,
TEFM, RIMOC1, SEC11C, RPL3, SRSF2, MFSD11, RPP30, FBXO46, CFAP99, UBN1, GLYR1, TATDN3, NSL1, POLR3D, RPL23A, C19orf48P, DGAT1, NOL10, ZNF140, CHCHD6, SUMF1, SEC61A1, TRMU, SPHK2, CDK8,
RAB1A, SUGP1, MAU2, MRPL3, RAD23A, CCNT2, C12orf43, PHAX, CDK5, SRRD, WDR4, SMIM12, NCDN, KIAA0319L, CCDC124, ZNF451, FAM156A, CASC3, PPIA, VPS33A, TMEM69, LRCH4, FBXO24, EXOSC4, ZNF2,
ZNF527, PANK3, H4C12, FAM156B, SDE2, CLDND1, PEPD, H3C15, H3C14, HIRIP3, RTTN, CNPY2, IPO7, COMMD2, CAPN15, CNIH4, RPL18, RTF2, TOP3A, SMCR8, SFSWAP, RAD54L2, KPTN, RPS3A, ZBTB4,
SNAP47, UBAC1, TOP2B, JMJD4, POLR2A, RPL6, ZNF133, SRSF1, CNOT4, AKIRIN2, ZNF805, AP5Z1, RASEF, MRPL48, FANCD2, CDK5RAP1, RTEL1, WNK1, CCDC86, ATP5PO, SRPRA, SPRYD3, TOR1A, ABT1, L3MBTL2,
CCNC, TSFM, MRPL44, USP35, KCTD21, MRPS23, PKN2, DDX46, GPBP1L1, TIMM50, ZNF335, DYRK1B, MAGOH, SEL1L, TBC1D22A, SCAMP3, DUS3L, FASTKD1, SERPINI1, PDCD10, REXO4, USP42, SURF6, TAS1R1, NOL9,
RBSN, TMEM258, FEN1, EIF2B5, BOLA2-SMG1P6, DRG2, TUBGCP3, CIAO3, EIF1, FAM133B, H2AC19, H2AC18, KDM4A, GATAD2A, RPLP2, GPANK1, CSNK2B, FAM227B, DTWD1, SLMAP, HBS1L, MTR, AARS2, CCNI, IARS1,
PPP6C, PSME3, ZC3H11A, RPTOR, DYNC1I2, HNRNPL, RERE, MRPL4, FBXW2, SUFU, SERP1, EIF2A, PDCD4, UFSP2, EFTUD2, DNAAF19, TMEM186, PMM2, RAB5IF, UQCC6, TMEM160, MXI1, TMEM43, CHCHD4, TFEB,
EIF5, CLCN7, MON2, ZNF26, PPIL4, GTF2H2, INTS1, PSMD8, ECSIT, VIPAS39, AHSA1, NDUFS2, APTX, DNM2, TVP23B, PDE6D, LTO1, NUS1, PCM1, ACAD9, SH2B1, GARS1, VPS4B, TBCCD1, EIF3C,
WDR11, CHCHD1, TBCB, POLR2I, MYLIP, NFYC, WDR43, VPS50, HEPACAM2, AJUBA, EIF3CL, SRP9, ZNF567, ZNG1E, RAD52, MIA3, SNRPD1, ARFGAP2, FBXO48, APLF, ZNF554, TUBGCP6, ERLIN2, BDP1, ZMPSTE24,
POR, CALR, RPGRIP1L, FTO, ZSWIM9, LIG1, STOML2, EIF3D, API5, PRDX1, ZSWIM7, TTC19, RBM28, MAN2C1, SEPTIN9, HUS1, RFX1, MRPL37, CYB5R5, AKAP8, ZNF419, LANCL2, MRPL55, ATP5MJ, NBPF1,
MTMR9, DHX33, ZNRD2, THOC1, UMPS, FAM204A, ZNG1B, ATG7, SSU72, FAM185A, POLE3, C9orf43, NCOA3, GPR108, BMAL1, YIPF2, TIMM29, EXO5, EIF5B, TXN2, POLR3F, DZANK1, FAM222A, CDK11B, PNPLA6,
TRMT2A, RANBP1, VAPA, PMPCA, ENTR1, GTF2IRD2B, FAM193A, UBR4, TUFM, YWHAG, PPP1R8, TSR1, SGSM2, SCAMP4, ADAT3, ADK, VDAC2, CHMP1B, INTS12, GSTCD, EXOSC3, EIF4A3, WDR18, TFB2M, CNST,
SESN3, SNX27, LRRC59, GTF3C3, STK17A, ABCC5, DDX19A, NUP54, ZNF436, GOLGA1, METTL26, DNAJA1, SRSF6, ATR, MRPL12, DIABLO, ZNG1C, ZNF235, CDK5RAP2, CCNL2, LMAN2, SNAPIN, PELP1, ILF3, CCNG2,
SAR1B, STYXL1, NDUFA10, ZNF17, KHDC4, UBIAD1, DDX41, MARCHF5, CPEB3, MIS18A, TXNDC9, NIP7, COG8, IPO13, MTIF2, TMEM245, THOC3, TMEM248, NFXL1, ABCB8, SLC44A2, NOM1, ATP5F1B, UBAP2, SRCAP,
LOC730183, ZCCHC8, RETSAT, C17orf75, TRA2B, RPS23, ATP6AP1L, SAP30BP, RECQL5, RPUSD4, RNMT, MIMS1, SIRAL1, ADSS2, H1-2, RPS15, JRK, AP3S2, PARP2, PPT1, SNRNP200, LRRC37A3, HSPE1-MOB4, HSPE1, HSPD1,
ZSCAN32, ZNF174, ARMH3, EEF2, SUCO, RMDN3, TMED9, TAF15, ASH1L, LZTR1, NOL7, ING4, ZNFX1, C15orf40, POLR2J, VKORC1, IFRD1, RPL13A, TPR, ODR4, RALGAPA2, ZNF398, NABP1, SMPD4, MZT2B

Factor: CDK9 (cyclin dependent kinase 9)
